# GO0046549 retinal cone cell development

Organism: Homo sapiens
Source: miEAA, miRWalk GO mature

microRNAs (4):
hsa-miR-21-5p hsa-miR-1-3p hsa-miR-335-5p hsa-miR-9-5p
